Organism: Homo sapiens
Source: KEA3, ARCHS4.coexp library
Content: genes co-expressed with the kinase across public RNA-seq samples

Co-expressed genes (300):
ABCA2, ABR, ACAP3, ADAM11, ADAMTS7P1, ADCY1, ADCY5, ADGRB1, ADGRB2, ADGRL1, AGAP1, AGAP2, AK5, ANKRD24, ANO7L1, APBB1, APLP1, ARF3, ARHGDIG, ARHGEF25, ARHGEF4, ASPNAT, ATP13A2, ATP1A3, ATP2B2,
ATP2B3, ATXN7L3, B3GAT1, BOD1P2, BRSK1, BRSK2, BSN, BTBD2, CA11, CACNG3, CADM3, CALM3, CAMK2A, CAMK2B, CAMKK1, CAMKK2, CAMKV, CAMTA2, CASKIN1, CBX7, CDK5R2, CEND1, CEP170B, CHD5, CHRM1,
CHST1, CLCP2, CLIP3, CLSTN1, CLSTN3, CNOT3, CNTNAP1, CPLX1, CPLX2, CRACDL, CROCCP1, CRTC1, CTAGE13P, CTXN1, CYP4F9P, DACT2, DDN, DDX39AP1, DGKZ, DIRAS1, DIRAS2, DLG4, DLGAP3, DMTN, DNAJB2,
DNM1, DUSP8, DUXAP4, ELFN2, EPB41L1, FAIM2, FAM131B, FAM163B, FAM90A27P, FBXL16, FBXO41, FGFR3P5, FGFRL1, GABBR1, GABRD, GAK, GAS7, GDI1, GIT1, GNAO1, GNG7, GOLGA8EP, GPIHBP1, GPR101, GPR162,
GRIN1, HAPLN4, HCN2, HPCA, HPCAL4, HRH3, IDS, IGHV3OR16-6, IGLVVI-22-1, IGSF8, IQSEC2, IQSEC3, ITPK1, JPH3, JPH4, KCNA2, KCNAB2, KCNH3, KCNJ4, KCNJ9, KCNQ2, KCNS1, KCNT1, KIAA0513, KIF1A,
KIF3C, KIF5A, KIFC2, KLC2, KNDC1, LCE4A, LGI3, LMTK1, LMTK3, LRRC4B, LRTM2, LYNX1, MAP1A, MAP3K10, MAPK8IP1, MAPK8IP2, MAPK8IP3, MAPKAPK2, MAPRE3, MAPT, MBP, MED28, MEGF8, MGAT5B, MINK1,
MPPED1, MS4A2, MTSS2, MTURN, NAPB, NCDN, NCS1, NDRG2, NDRG4, NDUFS5P4, NEU2, NGB, NGEF, NPTXR, NRGN, NRXN2, NSMF, NYAP1, OLFM1, OR2AP1, OR2Q1P, OR2T2, OR2T7, OR4N5, OR52M2P,
OR5A2, OR5B2, OR5BE1P, OR6X1, PACSIN1, PALM, PANX2, PAQR6, PAXBP1P1, PDE1B, PDE2A, PDXP, PDZD4, PHB1P1, PHB1P10, PHF24, PHYHIP, PI4KA, PIANP, PIP5K1C, PITPNM3, PKD1, PLEKHM2, PLET1, PNCK,
PNMA8B, PPFIA3, PPFIA4, PPP1R9B, PPP2R2C, PPP3R1, PRKAR1B, PRKCB, PRKCG, PRR20A, PRR20B, PRR20C, PRR20D, PRR20E, PRRT1, PRRT2, PSD, PSG6, PTPN5, RAB3A, RAB6B, RAP1GAP, RAPGEF4, RASD2, RBFOX1,
RBFOX3, RBMXL3, RHBDL1, RIMS3, RIMS4, RNF112, RPH3A, RPSAP71, RUFY4, RUNDC3A, RUSC2, SBF1, SCAMP5, SCN2B, SCN4B, SEPTIN4, SEPTIN5, SGSM2, SHANK1, SIN3B, SLC12A5, SLC17A7, SLC25A22, SLC25A23, SLC39A7,
SLC6A17, SLC6A9, SLC8A2, SMIM10L2A, SNAP91, SNCB, SNPH, SPTBN2, SPTBN4, SRCIN1, SRRT, STMN3, STX1A, STX1B, STXBP1, SULT4A1, SV2A, SV2B, SYN1, SYN2, SYNGAP1, SYNGR1, SYP, TBCD, TEF,
TGM6, TGM7, THRA, TLE5, TMEM130, TMEM131, TMEM151A, TMEM151B, TMEM59L, TMEM63C, TNK2, TOLLIP, TOM1L2, TONSL, TPPP, TSPOAP1, TSR2, TTBK1, TUBB4A, UNC13A, UNC5A, VAMP2, ZDHHC22, ZDHHC8, ZFC3H1

Kinase: EPHB6 (EPH receptor B6)
